Meningioma
Homo sapiens, Enrichr library Rare Diseases GeneRIF ARCHS4 Predictions

Set type: genes associated with a disease
Resource: https://www.ncbi.nlm.nih.gov/gene/about-generif

Genes (200):
ABCC1, ABCD1, ACTN1, ACTN4, ADAM15, AKT1, AKT1S1, ANAPC2, ANKRD52, ANO6, ANXA11, AP1B1, AP5B1, AP5Z1, APH1A, ARAP1, ARHGAP31, ARHGEF11, ARHGEF2, ATP13A3, ATXN7L3, B4GALT5, BAX, BCL3, BLTP2,
CALR, CAPN1, CAPNS1, CAPZB, CARM1, CCDC71, CD68, CEBPB, CENPB, CERS2, CHMP4B, CHPF2, CLCN7, CLPTM1, CMTR1, CTSD, CTSZ, CYFIP1, DCAF15, DNM2, EHBP1L1, EHD1, EHD4, EIF4G1, ELF4,
ELL, EMILIN2, ENG, ERF, FAM120A, FBRS, FHOD1, FLII, FLNA, FOSL2, FURIN, GAA, GAK, GANAB, GATAD2A, GNAI2, GNB2, GNS, GRAMD1A, GRINA, GRN, HDAC7, HELZ2, HNRNPUL1, ICAM1,
IGF2R, INF2, INPPL1, INTS1, IRAK1, ISY1-RAB43, KDM5C, KLF16, LAMP1, LASP1, LMNA, LRP10, LRRC59, MAN2B1, MAPKAPK2, METRNL, MGAT1, MGAT4B, MINK1, MMP14, MOGS, MSN, MVP, MYH9, MYO1C,
MYO9B, MYOF, NACC1, NAGLU, NCOR2, NDST1, NECTIN2, NFKB2, NIBAN2, NINJ1, NOTCH2, NPLOC4, NUCB1, OGFR, P4HB, PACSIN2, PBX2, PCNX3, PFKFB3, PHRF1, PICALM, PIEZO1, PLEKHM2, PLEKHO2, PLXNB2,
PLXND1, PNPLA6, PPARD, PPP1R18, PPP6R1, PRKCD, PRRC2A, PSAP, PTBP1, PTPN1, PXN, RAB35, RAB5C, RAPGEF1, REXO1, RNF19B, RPS6KA4, RXRA, SART1, SBNO2, SCAF1, SDF4, SEC61A1, SEPTIN9, SIRPA,
SLC15A3, SLC16A3, SLC38A10, SLC39A7, SLC4A2, SMG5, SPHK1, SPSB1, SRC, STK40, SUPT6H, SZRD1, TAOK2, TBC1D2, TBC1D2B, TBC1D9B, TCIRG1, TFE3, TICAM1, TLN1, TMBIM1, TMEM127, TMEM259, TMEM63B, TNFAIP2,
TNFRSF1A, TNIP1, TOM1, TPCN1, TPD52L2, TPM4, TRAPPC10, TRIM25, TRIP10, TSPAN4, U2AF2, UBE2Z, UBTD1, UNC93B1, UPF1, VASP, WDR1, WDR81, ZC3H12A, ZC3H7B, ZDHHC5, ZDHHC7, ZNF710, ZNF865, ZYX
